Phenotype: resistance to chemicals: decreased (TEMPO)
Species: Saccharomyces cerevisiae S288C
Database: Saccharomyces Genome Database phenotype annotations
Parent terms: is a resistance to chemicals: decreased

Genes whose perturbation gives this phenotype (3):
- SOD1 (superoxide dismutase SOD1): null, classical genetics PMID:36529401
- RAD52 (recombinase RAD52): null, classical genetics PMID:36529401
- SOD2 (superoxide dismutase SOD2): null, classical genetics PMID:36529401
